# hlh

Organism: Homo sapiens
Source: Harmonizome dataset GeneRIF Biological Term Annotations
Set type: biological term
Association: gene-biological term associations from literature-supported statements describing functions of genes
Measurement: association by literature curation

Genes (13):
CCL2, CCL4, CCNDBP1, CXCL8, FIGLA, HES5, NEUROD1, PRF1, RAB27A, STX11, TGFB1, UNC13D, XIAP
